# GOMF_PROTEIN_DISULFIDE_REDUCTASE_GLUTATHIONE_ACTIVITY

Organism: Mus musculus
Source: MSigDB 2026.2.Mm, GO molecular function

protein-disulfide reductase (glutathione) activity

Members (5):
Clic3, Dnajc10, Glrx, Txndc12, Pdia3

Exact source: GO:0019153
